Organism: Rattus norvegicus
Source: Gene Ontology annotations
Aspect: biological process
Evidence codes: IEA electronic annotation; ISO sequence orthology; ISS sequence or structural similarity

Genes annotated directly (7):
- Dvl3 (dishevelled segment polarity protein 3): acts upstream of or within, ISO
- Fgfr2 (fibroblast growth factor receptor 2): acts upstream of or within, ISO
- Lrp2 (LDL receptor related protein 2): involved in, ISS; ISO
- Msx2 (msh homeobox 2): acts upstream of or within, ISO
- Parva (parvin, alpha): involved in, ISS; ISO
- Rara (retinoic acid receptor, alpha): acts upstream of or within, ISO | involved in, IEA
- Rarb (retinoic acid receptor, beta): acts upstream of or within, ISO | involved in, IEA

Genes annotated directly: involved in, IEA; ISO (10):
Tbx2, Tbx20, Smad4, Zfpm2, Sema3c, Isl1, Fgf8, Bmpr1a, Nrp1, Smad6

Genes annotated directly: involved in, ISO (11):
- Bmp4 (bone morphogenetic protein 4)
- Bmpr2 (bone morphogenetic protein receptor type 2)
- Eng (endoglin)
- Gata6 (GATA binding protein 6)
- Nkx2-5 (NK2 homeobox 5)
- Nrp2 (neuropilin 2)
- Robo1 (roundabout guidance receptor 1)
- Robo2 (roundabout guidance receptor 2)
- Tbx1 (T-box transcription factor 1)
- Tgfb2 (transforming growth factor, beta 2)
- Tgfbr2 (transforming growth factor, beta receptor 2)

Shown not to apply (2):
- Bmpr2 : involved in, ISO
- Acvr1 (activin A receptor type 1): involved in, ISO

GO term: outflow tract septum morphogenesis
The process in which the anatomical structures of the outflow tract septum are generated and organized. The outflow tract septum is a partition in the outflow tract.
Identifier: GO:0003148
Parent terms: is a cardiac septum morphogenesis; part of outflow tract morphogenesis
